embryonic liver development
Macaca mulatta, Gene Ontology annotations

The process occurring during the embryonic phase whose specific outcome is the progression of the liver over time, from its formation to the mature structure.

Identifier: GO:1990402
Parent terms: is a embryonic organ development
Aspect: biological process
Evidence codes: IEA electronic annotation

Genes annotated directly (1):
- TGFB1 (transforming growth factor beta 1): involved in, IEA
